Staphylococcus aureus infection pathway
Homo sapiens, Rat Genome Database Pathway Ontology annotations

Staphylococcus aureus, a Gram-positive bacteria of which there are many species, usually colonizes the skin and mucous membranes of humans and other organisms and are mostly harmless. However, they can also cause a range of infections of which some can be extremely severe.

Identifier: PW:0001045
Parent terms: is a infectious disease pathway
Evidence codes: IEA electronic annotation

Genes annotated directly: IEA from KEGG (55):
HLA-DOA, FPR2, MBL2, PLG, IL10, HLA-DPA1, HLA-DMB, DSG1, HLA-DRB3, C4A, ITGAL, SELP, ICAM1, SELPLG, C4B, HLA-DRB4, FGG, FCAR, C1R, HLA-DQB1, C3AR1, HLA-DQA1, HLA-DRB5, ITGB2, CFD,
MASP1, C1S, CFB, HLA-DRB1, C1QB, C2, FCGR2A, HLA-DRA, HLA-DOB, MASP2, HLA-DMA, C3, C5, FCGR3A, C1QA, C5AR1, FCGR2C, CFH, FPR3, ITGAM, FCGR3B, KRT10, FCGR1A, FPR1, FCGR2B,
PTAFR, C1QC, CFI, HLA-DQA2, HLA-DPB1
